SMAD3 (human)
Homo sapiens, Enrichr library TRANSFAC and JASPAR PWMs

Set type: genes with a predicted binding motif of a transcription factor near the promoter
Resource: http://jaspar.genereg.net/html/DOWNLOAD/

Genes (43):
AMDHD2 AMPD3 ANKRD1 BRF1 CEMIP2 CTDSPL EEFSEC ELN ENOSF1 FOXF1 HAS2 IRX1 JMJD8 KANSL1 KDM2A LINC02897 MEX3B MFSD6 MKI67 MMP13 MPRIP NDRG4 NPAS4 PABPC1L2A PABPC1L2B
PDE9A PHF10 PHF11 PIP4K2A PLXNC1 PPP1R12C SAP130 SERPINE1 SLC6A8 SMIM29 SOX11 SPEN SYT7 TERT TGFB3 TMEM245 TWSG1 UBIAD1
